Primary somatosensory area, unassigned, layer 5
Mus musculus, Enrichr library Allen Brain Atlas

Set type: genes expressed above or below the brain average in a brain structure
Resource: http://www.brain-map.org/

Up-regulated or higher (301):
Slitrk5, Ppfia3, Kcnk2, Pcnx2, Stub1, Prex1, Myl4, Clint1, Ccl4, Gfra3, E2f3, Adam19, Fbxl18, Fadd, Mast3, Atp1a1, Akirin1, Slx4, Nanos2, Qtman, Lrrc41, Disc1, Cep250, Usp10, Hoxb2,
Ints7, St14, Sh3bp5l, Otud6a, Gsc2, Flrt1, Myo9b, Vkorc1l1, Vps26c, Sdk1, Utp25, Brip1, Lamb3, Ctnna2, Mmadhc, Ccdc86, LOC100129361, Cux2, Tfam, Eed, Commd4, Dpp8, Zfp647, Insm2, Gnl1,
Crnkl1, Rhbdl3, Hddc3, Mettl3, Cep55, Mllt3, Arhgef25, Vps8, Adra1d, Kdm1a, Sytl2, Ralbp1, Gins1, Xab2, Ccdc81, CCL21, Ppm1k, Pabpn1l, Nherf4, Pak1, Klhl21, ZNF226, Fzd2, Jdp2, Leng9,
Pld4, Hint2, Psmg3, Acbd6, Hpgds, Atrip, Ypel3, P2rx7, Or56a3, Grpr, Txndc2, Apba3, Pkdrej, Srr, Slc15a1, Mfsd11, Ly6e, Kcnh7, Dhrs3, Ube2e1, Vmp1, Pir, Casz1, Rftn2, Soat2,
Ptpn1, Mtus2, Pcdhb4, Entpd1, Tmem14a, Dtwd1, Katnal1, Pcsk9, Hdhd5, Dact2, Ap4s1, Sorcs1, Susd3, Clspn, Cd3e, Lrp11, C19ORF60, C17ORF59, Zfp846, Mical3, Bola1, Ppp2cb, Dcbld2, Hao2, Wdr33,
Faf2, Secisbp2l, Abl1, Irgq, Map3k11, UGT2B7, Arhgap19, Fam3c, Afap1l1, Wdr4, Pars2, Zdhhc2, Sart3, Dennd5b, Gipc1, Zfp428, Exoc8, Snrnp35, Ccr9, Pcdha5, Yy1, Cimap1a, Rnf214, Uvrag, Tsen34,
Zc3h6, Zmynd10, LOC100129924, Tarbp2, Kcnh5, Herpud1, Gmip, Zfp637, Aurka, Klk5, Rapgef1, Usp49, Zfp507, Larp1, Hes1, Ttc7, Macrod2, Tnnt3, Pou2f2, Tmem215, Or10p1, Ddx27, Chrnd, Efhd2, Asah1,
Zbtb45, Tspan11, Fam110d, Dkk2, Gca, Rhobtb2, Mrpl48, Meaf6, Igdcc3, Osbpl11, Atf7, Efna1, Ptbp1, Spmap2, KIAA1715, Adad1, Rdh12, Gcc1, Tmem214, Htr2a, Gtf2h3, Rorb, Mex3a, Ly6d, Fgfr1op2,
Nectin3, Fat3, Blnk, Wwc2, Drp2, Slpi, Lasp1, Chac1, Tpst2, Kctd11, Dusp3, Lrwd1, Gask1b, Aggf1, Fcer2a, Fbxo48, Terb1, C11ORF57, Psmc3, Tnfrsf11a, Rusc2, Zmat5, Mapk10, Spats2l, Cavin1,
Pak5, Myo10, Ptn, Bhlhe40, Rufy4, Dnase2b, Atoh8, Myof, Hes5, Dpy30, Ncf4, Sumo1, Cdh12, Siae, Lrrc57, Klk9, LOC102723545, Wwc1, Trak2, Grm3, Crybb1, Trim26, Ppm1l, Pcdhgb6, Htra3,
Gbp5, Spag5, Tbrg1, Bloc1s1, Ppid, Cnnm3, Sgsm3, Arfip2, Tyrobp, Spire1, Dhx34, Ccdc117, Gjb4, Myrip, Ankra2, Tspan17, Dpy19l1, Hoxa3, Polr2k, Kcnq5, Qtgal, Chmp1a, Slc30a4, Ntm, Naa25,
Gas2l3, Baz2a, Slc44a3, Pdlim7, Bcas2, Wnt9a, Aco1, Mras, Cbx8, Ankrd13c, Adamts9, Thada, Klhl20, Eya4, Synpo2l, Dppa5a, Tmem39b, Zmat2, Rln3, Vps72, B4galt6, Wdr12, Sort1, Sema4f, Col19a1,
C10ORF90

Down-regulated or lower (300):
Abhd4 Actn2 Actr5 Adamts16 Adcy4 Adcy7 Adcyap1r1 Agtrap Ahcyl2 Ak8 Aldh9a1 Amigo2 Amy2b Anxa2 Apoc4 Apool Aqp4 Arrdc1 Atf3 Atp11a Atp5pf Axin1 Axl Baiap3 Bcs1l
C10ORF76 C11ORF94 C16ORF13 C16ORF54 C19ORF38 C1ORF52 C1ql2 C2 Calhm4 Casp2 Cbx5 Ccdc180 Ccl22 Cd247 Cd69 Cd74 Cdh3 Chd7 Chpt1 Chrm5 Cidea Cldn12 Clec14a Clhc1 Cln6
Clrn3 Cmtm8 Col9a1 Colec11 Coq7 Creb3l1 Creb3l2 Crlf2 Crygs Cyb561d2 Cyp2e1 Dcn Dcp1b Ddc Decr1 Cr2 Dkk4 Dlk1 Dnajc5g Dock11 Dppa4 Dpysl3 Dpysl5 Dscam Dscc1
Dtd1 Ece2 Elmo1 Elof1 Emp3 Endod1 Enox2 Eomes Erich1 ERVFRD-1 Exoc6 Exosc1 Fam162b Fam76b Fam89b Fbxl4 Fchsd2 Fgfr1 Fhl1 Fpgs Frrs1 Fzd8 G3bp1 Gabrp Rgs16
Gdpd2 Gemin4 Get1 Gfra1 Gin1 Glp1r Glra1 Glra2 Glra3 Gltp Gnat1 Gngt1 Gpc4 Gpc5 Gpr139 Gpx7 Gramd1a Grb10 Grk2 Ngb Gucy2f Hdc Higd1a Hmga1 Hopx
Hormad1 Hoxb13 Hpcal1 Htr2c Hyal1 Il17rb Il17rc Il22ra1 Il27ra Inpp4b Insl5 Iqcf1 Irf7 Itga2 Itga3 Itih3 Jam2 Jarid2 Junb Kcnd3 Kcnh2 Kcnh8 Kcnj13 Kcnj16 KIAA0040
Kif18b Lcmt2 Lcn9 Ldlr Lgals3bp Lhfpl3 Lhx5 Lrig1 Lrrc3c Mapkap1 Ebf3 Masp2 Mboat1 Mettl21a Mfsd2a Mfsd6l Mgmt Mid1 Mki67 Mmp15 Mogat2 Mospd1 Msx1 Mtm1 Mycbpap
Mylk N4bp2 Ncoa4 Nek5 Nrf1 Nfe2l3 Nfil3 Nnat Nodal Nt5e Nts Nup37 Odad1 Odf2l Optn Or1j1 Or1m1 Or4k5 Or52j3 Or6s1 P2ry10 Pabpc4 Padi2 Palb2 Pappa
Pcdhb1 Pcolce2 Pdgfrl Pdk4 Pdlim2 Pi4k2b Pigt Pla2g7 Ppp2r2b Ppp4c Prdx1 Prr18 Prrx2 Prss42 Prss58 Pmp22 Rab39a Rasgrp3 Rc3h1 Rec8 Rftn1 Rgs3 Rimklb Rnase4 Rnf152
Rpap2 Rpl3l S100a16 Samd14 Scara5 Sebox SERPINB1 Serpinf1 Serping1 Sft2d2 Sh3bgrl2 Shisal1 Slc17a6 Slc1a7 Slc25a32 Slc25a41 Slc34a1 Slc35a3 Slc45a2 Slc4a9 Slc5a2 Slc5a3 Smoc1 Smtn Sntb1
Snx20 Sox13 Sparc Srprb Stx18 Styxl1 Suv39h2 Sytl3 Tacr3 Tanc1 TAS2R16 Tbx22 Tex11 Tfpi Tigd2 Tjp3 Tmem106c Tmem14c Tmem176a Tmem184b Tmprss12 Tmub1 Tmx1 Tnip3 Tpo
Tppp3 Tpra1 Tulp4 Txnip Tyr Ufc1 Ufsp1 Vat1l Vpreb3 Vrk2 Vwce Wdr31 Wnt6 Ythdf2 Zan Zbtb41 Zcchc12 Zfp263 Zfp423 Zfp503 Zfp521 Zic5 ZNF559-ZNF177 Zng1 Zswim2
